Organism: Mus musculus
Source: miEAA, miRWalk GO mature

microRNAs (11):
mmu-miR-7b-5p, mmu-miR-20b-5p, mmu-miR-362-5p, mmu-miR-155-5p, mmu-miR-340-5p, mmu-miR-17-5p, mmu-miR-16-5p, mmu-miR-149-5p, mmu-miR-150-5p, mmu-miR-9-5p, mmu-miR-93-5p

microRNA set: GO0043129 surfactant homeostasis
